# large conductance calcium-activated potassium channel activity

Organism: Rattus norvegicus
Source: Gene Ontology annotations
Aspect: molecular function
Evidence codes: IBA biological aspect of ancestor; IDA direct assay; IEA electronic annotation; ISO sequence orthology

Enables the transmembrane transfer of potassium by a channel with a unit conductance of 100 to 220 picoSiemens that opens in response to stimulus by concerted actions of internal calcium ions and membrane potential. Large conductance calcium-activated potassium channels are less sensitive to calcium than are small or intermediate conductance calcium-activated potassium channels. Transport by a channel involves catalysis of facilitated diffusion of a solute (by an energy-independent process) involving passage through a transmembrane aqueous pore or channel, without evidence for a carrier-mediated mechanism.

Genes annotated directly (1):
- Kcnma1 (potassium calcium-activated channel subfamily M alpha 1): enables, IDA PMID:17068255; IBA; IEA; ISO

Shown not to apply (1):
- Kcnu1 (potassium calcium-activated channel subfamily U member 1): enables, IBA

Identifier: GO:0060072
Synonyms: BK calcium-activated potassium channel activity; BK KCa channel activity; large conductance KCa channel activity
Parent terms: is a calcium-activated potassium channel activity
